Organism: Homo sapiens
Source: MSigDB 2026.2.Hs, Human Phenotype Ontology

Members (10):
ATP7A, DONSON, EBP, EYA1, FLNA, GABRA3, HERC1, POLR3A, RNU2-2, RNU4-2

Gene set: HP_LONG_NECK
Long neck. Increased inferior-superior length of the neck. [https://orcid.org/0000-0002-0736-9199]
Exact source: HP:0000472
